Set: PMC10210466-12964 2023 1126 MOESM2 ESM.xlsx-CPD18 down-Unnamed 1
Species: Homo sapiens
Database: Enrichr library Rummagene signatures
Study: PMC10210466
Set type: gene sets mined from supplementary tables of open-access papers
Resource: https://rummagene.com/

Labelled down (179):
CLCA2 SLCO3A1 MFSD2A PLEKHA5 CCNY STOML2 TPT1P8 PMVK MARCKS SOWAHC STK39 WDR45B PFKM ADD2 STK24 TMED7 JAK2 TIPE1 UMPS PCOLCE2 CAB39 AURKB NRG1 TNFAIP2 PLEKHB2
COL18A1 TANC1 TGFBR2 APOE LAPTM4B STK26 GJC1 CPNE8 EXOC2 GJB3 PSMC1 BASP1 LONP1 KCTD9 HS2ST1 B2M FBXO17 PALS2 RFTN1 B3GNT5 ACKR3 PARD3 SLC29A2 MINK1 PPP2R5D
SPART CSNK2B NUP98 TUBB6 NETO2 UNC5B PHACTR4 RP2 PDGFC LMAN1 NHERF1 SLC9A1 CCM2 RCN1 CASK RIPOR1 TNIK PLOD3 RASAL2 MARVELD3 DLL1 CDC42SE1 MIB1 MFAP3 EXOC8
OCRL ARL15 NHERF2 PDCD10 ANK3 MYO1D RGS12 FBXW11 MPP2 OLFML2A PPP3R1 MOB3A MCC DDR1 MYO1B RNF149 PLXNB2 NTPCR PTPN6 KLC2 GNG10 BCL2L12 AIDA EXOC6B NME1
PDIA4 DDX18 DTX2 ATP2B1 TMEM79 TRMT112 DTX4 PHLDA3 RIT1 SYK SNAP23 TRIP12 ENG NUCB2 ZFYVE19 CCNB1 EFR3A TTC7B CYRIB TSPAN10 SMC3 ADD3 CDH3 TMED7-TICAM2 DENND2D
SLC22A5 TWF1 UBXN1 PDAP1 CTNNA1 ACVR2A KIF2A STK38L PIR ELFN2 IL17RA EDIL3 BMP1 MEAK7 MAP4K4 PLCB4 ITPK1 TP53BP2 PDE8A ARHGAP39 GIPC1 GPR87 TMED2 ARL13B PRRG4
TSPAN17 TXNIP CELSR2 FRMD6 IL4R EPB41L2 C2CD5 SNX11 NHSL3 PLEKHF2 TPT1 ARVCF TXNDC17 YWHAE SLC12A6 LDLR TMC6 LUC7L2 IFNGR1 SMURF2 STC1 SEMA4C COPZ1 RASA1 MYO10
KIAA2013 RBM39 PLK1 OBSL1
